Regulator: Srsf6 (serine and arginine-rich splicing factor 6)
Species: Mus musculus
Database: RegNetwork

Targets (65):
- C1qbp (complement component 1, q subcomponent binding protein)
- Ccar1 (cell division cycle and apoptosis regulator 1)
- Cdc40 (cell division cycle 40)
- Clp1 (CLP1, cleavage and polyadenylation factor I subunit)
- Cpsf1 (cleavage and polyadenylation specific factor 1)
- Cpsf2 (cleavage and polyadenylation specific factor 2)
- Cpsf3 (cleavage and polyadenylation specificity factor 3)
- Cpsf7 (cleavage and polyadenylation specific factor 7)
- Cstf2 (cleavage stimulation factor, 3' pre-RNA subunit 2)
- Cstf3 (cleavage stimulation factor, 3' pre-RNA, subunit 3)
- Dhx38 (DEAH-box helicase 38)
- Dhx9 (DExH-box helicase 9)
- Eftud2 (elongation factor Tu GTP binding domain containing 2)
- Gtf2f1 (general transcription factor IIF, polypeptide 1)
- Gtf2f2 (general transcription factor IIF, polypeptide 2)
- Hnrnpa0 (heterogeneous nuclear ribonucleoprotein A0)
- Hnrnpa2b1 (heterogeneous nuclear ribonucleoprotein A2/B1)
- Hnrnpf (heterogeneous nuclear ribonucleoprotein F)
- Hnrnpu (heterogeneous nuclear ribonucleoprotein U)
- Hnrnpul1 (heterogeneous nuclear ribonucleoprotein U-like 1)
- Lsm2 (LSM2 homolog, U6 small nuclear RNA and mRNA degradation associated)
- Ncbp1 (nuclear cap binding protein subunit 1)
- Ncbp2 (nuclear cap binding protein subunit 2)
- Nxf1 (nuclear RNA export factor 1)
- Pcbp1 (poly(rC) binding protein 1)
- Pcbp2 (poly(rC) binding protein 2)
- Polr2b (polymerase (RNA) II (DNA directed) polypeptide B)
- Polr2d (polymerase (RNA) II (DNA directed) polypeptide D)
- Polr2e (polymerase (RNA) II (DNA directed) polypeptide E)
- Polr2f (polymerase (RNA) II (DNA directed) polypeptide F)
- Polr2g (polymerase (RNA) II (DNA directed) polypeptide G)
- Polr2h (polymerase (RNA) II (DNA directed) polypeptide H)
- Polr2i (polymerase (RNA) II (DNA directed) polypeptide I)
- Polr2j (polymerase (RNA) II (DNA directed) polypeptide J)
- Polr2k (polymerase (RNA) II (DNA directed) polypeptide K)
- Polr2l (polymerase (RNA) II (DNA directed) polypeptide L)
- Prpf4 (pre-mRNA processing factor 4)
- Prpf6 (pre-mRNA splicing factor 6)
- Prpf8 (pre-mRNA processing factor 8)
- Rbm5 (RNA binding motif protein 5)
- Sf3a1 (splicing factor 3a, subunit 1)
- Sf3a3 (splicing factor 3a, subunit 3)
- Sf3b1 (splicing factor 3b, subunit 1)
- Sf3b2 (splicing factor 3b, subunit 2)
- Sf3b3 (splicing factor 3b, subunit 3)
- Sf3b4 (splicing factor 3b, subunit 4)
- Sf3b5 (splicing factor 3b, subunit 5)
- Sf3b6 (splicing factor 3B, subunit 6)
- Smc1a (structural maintenance of chromosomes 1A)
- Snrnp200 (small nuclear ribonucleoprotein 200 (U5))
- Snrnp40 (small nuclear ribonucleoprotein 40 (U5))
- Snrnp70 (small nuclear ribonucleoprotein 70 (U1))
- Snrpa1 (small nuclear ribonucleoprotein polypeptide A')
- Snrpd1 (small nuclear ribonucleoprotein D1)
- Snrpd3 (small nuclear ribonucleoprotein D3)
- Snrpf (small nuclear ribonucleoprotein polypeptide F)
- Snrpg (small nuclear ribonucleoprotein polypeptide G)
- Srpk1 (serine/arginine-rich protein specific kinase 1)
- Srsf1 (serine and arginine-rich splicing factor 1)
- Srsf11 (serine and arginine-rich splicing factor 11)
- Srsf9 (serine and arginine-rich splicing factor 9)
- Sugp1 (SURP and G patch domain containing 1)
- U2af1 (U2 small nuclear ribonucleoprotein auxiliary factor (U2AF) 1)
- U2af2 (U2 small nuclear ribonucleoprotein auxiliary factor (U2AF) 2)
- Upf3b (UPF3 regulator of nonsense transcripts homolog B (yeast))
